# PMC8168470-Table 5.Xlsx-Casp-1 GSDMD Up-GSE116347-spleenMC38

Organism: Homo sapiens
Source: Enrichr library Rummagene signatures
Set type: gene sets mined from supplementary tables of open-access papers
Resource: https://rummagene.com/

Labelled up (19):
LAMC1, LMNA, ALDOC, ADAM8, HSPB1, LDHB, ANXA2, GGH, NUCB2, FAS, ELOB, EEA1, SDC4, LSR, RCN1, CCS, AREG, GSTO1, ANXA2P2

Study: PMC8168470, GSE116347
